Organism: Homo sapiens
Source: MSigDB 2026.2.Hs, Human Phenotype Ontology

Members (10):
EMILIN1 ALX4 HNRNPK SUZ12 POLR3A AP4M1 MSL3 RPL10 FOXP2 TBL1XR1

Gene list: HP_WIDE_NASAL_RIDGE
Wide nasal ridge. Increased width of the nasal ridge. [https://orcid.org/0000-0002-0736-9199, PMID:19152422]
Exact source: HP:0012811
